# tRNA nucleoside ribose methylation

Organism: Homo sapiens
Source: Gene Ontology annotations
Aspect: biological process
Evidence codes: IBA biological aspect of ancestor; IEA electronic annotation; IGI genetic interaction; IMP mutant phenotype

The process that results in the modification of the sugar of a nucleoside in tRNA at the 2'O position.

Genes annotated directly (2):
- FTSJ1 (FtsJ RNA 2'-O-methyltransferase 1): involved in, IMP PMID:26310293; IEA
- THADA (THADA armadillo repeat containing): involved in, IGI with UniProtKB:Q03496 PMID:35559166; IBA

Further genes annotated to more specific terms (1):
- WDR6 (WD repeat domain 6)

Identifier: GO:0002128
Parent terms: is a tRNA methylation
Child terms with annotated genes: wobble position ribose methylation (2)
